# dolichol-phosphate-mannose synthase complex

Organism: Candida albicans SC5314
Source: Gene Ontology annotations
Aspect: cellular component
Evidence codes: IBA biological aspect of ancestor

A protein complex that possesses dolichyl-phosphate beta-D-mannosyltransferase activity; contains a catalytic subunit, a regulatory subunit, and a third subunit that stabilizes the complex. In human and several other metazoa, the subunits are named DPM1, DPM2 and DPM3, respectively.

Genes annotated directly (2):
- DPM3 (Dpm3p): part of, IBA
- DPM2 (Dpm2p): part of, IBA

Identifier: GO:0033185
Synonyms: dolichyl-phosphate beta-D-mannosyltransferase complex; DPM synthase complex
Parent terms: is a mannosyltransferase complex
